Organism: Homo sapiens
Source: miEAA, miRBase Seed family mature

microRNAs (1):
- hsa-miR-584-3p

microRNA set: CAGUUCC
